KRTAP4-1 (Homo sapiens): relations recorded in curated interaction databases

KRTAP4-1 interacts with CATSPER1 (IntAct/BioGRID) [PMID 32296183]; CRCT1 (IntAct/BioGRID) [PMID 32296183]; CREB5 (IntAct/BioGRID) [PMID 32296183]; DHRS1 (IntAct/BioGRID) [PMID 32296183]; FBXW5 (IntAct/BioGRID) [PMID 32296183]; GNE (IntAct/BioGRID) [PMID 32296183]; HOXA1 (IntAct/BioGRID) [PMID 32296183]; IL10 (IntAct/BioGRID) [PMID 32296183]; KRTAP5-6 (IntAct/BioGRID) [PMID 32296183]; KRTAP9-3 (IntAct/BioGRID) [PMID 32296183]; KRTAP9-8 (IntAct/BioGRID) [PMID 32296183]; LCE1B (IntAct/BioGRID) [PMID 32296183]; LCE1D (IntAct/BioGRID) [PMID 32296183]; LCE2D (IntAct/BioGRID) [PMID 32296183]; LCE3A (IntAct/BioGRID) [PMID 32296183]; LCE3C (IntAct/BioGRID) [PMID 32296183]; LCE3D (IntAct/BioGRID) [PMID 32296183]; LCE3E (IntAct/BioGRID) [PMID 32296183]; LCE5A (IntAct/BioGRID) [PMID 32296183]; NECTIN3 (IntAct/BioGRID) [PMID 32296183]; NPDC1 (IntAct/BioGRID) [PMID 32296183]; NUFIP2 (IntAct/BioGRID) [PMID 32296183]; OTX1 (IntAct/BioGRID) [PMID 32296183]; PSMA1 (IntAct/BioGRID) [PMID 32296183]; SMCP (IntAct/BioGRID) [PMID 32296183].
KRTAP4-1 interacts with VASN (IntAct/BioGRID) [PMID 32296183].